GO term: mitotic nuclear membrane reassembly
Species: Candida albicans SC5314
Database: Gene Ontology annotations
Description: The mitotic cell cycle process involving ESCRTIII that results in reformation of the nuclear envelope after mitotic nuclear division. In organisms undergoing closed mitosis this involves resealing or 'repair' of the nuclear envelope in the nuclear bridge.
Identifier: GO:0007084
Parent terms: is a nuclear membrane reassembly; is a mitotic nuclear membrane organization
Aspect: biological process
Evidence codes: IEA electronic annotation

Genes annotated directly (1):
- VPS4 (AAA family ATPase): acts upstream of or within, IEA
